# Acral lentiginous melanoma

Organism: Homo sapiens
Source: Human Phenotype Ontology gene annotations

A type of cutaneous melanoma localized to the palm, sole, or beneath the nail (subungual melanoma). Acral lentiginous melanoma starts as a slowly-enlarging flat patch of discolored skin and usually displays a size above 6 mm and often several centimeters or more in diameter upon diagnosis and variable pigmentation with a mixutre of colors including brown, and blue-grey, black and red. The surface of the lesion is initially smooth but later in the course may become thicker and irregular, and may ulcerate or bleed.

Genes with this phenotype in their diseases (1):
- WRN (WRN RecQ like helicase): Werner syndrome (ORPHA:902, occasional)

Identifier: HP:0012060
Parent terms: is a Cutaneous melanoma
